Organism: Candida albicans SC5314
Source: Gene Ontology annotations
Aspect: biological process
Evidence codes: IBA biological aspect of ancestor

Genes annotated directly (2):
- MET8 (bifunctional precorrin-2 dehydrogenase/sirohydrochlorin ferrochelatase): involved in, IBA
- MET1 (uroporphyrinogen-III C-methyltransferase): involved in, IBA

GO term: siroheme biosynthetic process
The chemical reactions and pathways resulting in the formation of siroheme, a tetrahydroporphyrin with adjacent, reduced pyrrole rings.
Identifier: GO:0019354
Synonyms: sirohaem biosynthesis; sirohaem biosynthetic process; siroheme anabolism; siroheme biosynthesis; siroheme formation; siroheme synthesis
Parent terms: is a heme biosynthetic process
